# copi vesicle coat

Organism: Homo sapiens
Source: Harmonizome dataset GO Cellular Component Annotations 2015
Set type: cellular component

One of two multimeric complexes that forms a membrane vesicle coat. The mammalian COPI subunits are called alpha-, beta-, beta'-, gamma-, delta-, epsilon- and zeta-COP. Vesicles with COPI coats are found associated with Golgi membranes at steady state. (Gene Ontology, GO_0030126)

Genes (12):
- COPG1 (coat protein complex I subunit gamma 1)
- COPZ2 (coat protein complex I subunit zeta 2)
- COPA (coat protein complex I subunit alpha)
- TMED3 (transmembrane p24 trafficking protein 3)
- ARCN1 (archain 1 coat protein complex I subunit delta)
- DIPK2A (divergent protein kinase domain 2A)
- SCYL1 (SCY1 like pseudokinase 1)
- COPB1 (coat protein complex I subunit beta 1)
- COPB2 (coat protein complex I subunit beta 2)
- COPZ1 (coat protein complex I subunit zeta 1)
- COPG2 (coat protein complex I subunit gamma 2)
- COPE (coat protein complex I subunit epsilon)

Link: http://amigo.geneontology.org/amigo/term/GO:0030126
